TG(18:2(9Z,12Z)/22:4(7Z,10Z,13Z,16Z)/22:4(7Z,10Z,13Z,16Z))
Homo sapiens, Harmonizome dataset HMDB Metabolites of Enzymes

Link: http://www.hmdb.ca/metabolites/HMDB52717
Set type: metabolite
Association: protein-metabolite associations by manual literature curation
Measurement: association by literature curation

Genes (34):
APOA1, APOA4, APOA5, APOB, APOC3, APOE, CD36, CEL, CES1, CETP, CPT1A, CPT1B, CPT2, DGAT1, DGAT2, LIPA, LIPC, LIPE, LIPF, LIPG, LPL, MGLL, MOGAT1, MOGAT2, MOGAT3,
MTTP, P4HB, PLB1, PNLIP, PNLIPRP1, PNLIPRP2, PNPLA3, PNPLA4, SLC27A1
